# gga-miR-7439-3p

Organism: Gallus gallus
Source: miRDB v6.0
Method: targets predicted by MirTarget, scored from 50 to 100; a score above 80 is most likely real

Predicted targets, score 80 to 90 (96):
- NKAIN3 (Na+/K+ transporting ATPase interacting 3)
- ZCCHC11 (zinc finger CCHC-type containing 11)
- IQSEC3 (IQ motif and Sec7 domain 3)
- RHBDL3 (rhomboid like 3)
- WDR5B (WD repeat domain 5B)
- USP3 (ubiquitin specific peptidase 3)
- SULF1 (sulfatase 1)
- EVA1CL (eva-1 homolog C like)
- TRPC5 (transient receptor potential cation channel subfamily C member 5)
- TSPAN4 (tetraspanin 4)
- HOMER1 (homer scaffolding protein 1)
- SLC25A37 (solute carrier family 25 (mitochondrial iron transporter), member 37)
- TRIO (trio Rho guanine nucleotide exchange factor)
- AKR1A1 (aldo-keto reductase family 1 member A1)
- G3BP2 (G3BP stress granule assembly factor 2)
- UBN1 (ubinuclein 1)
- SLC14A2 (solute carrier family 14 member 2)
- KCNT2 (potassium sodium-activated channel subfamily T member 2)
- CADM2 (cell adhesion molecule 2)
- GABRR2 (gamma-aminobutyric acid type A receptor rho2 subunit)
- GPT2 (glutamic--pyruvic transaminase 2)
- UBE2D3 (ubiquitin conjugating enzyme E2 D3)
- FBXO45 (F-box protein 45)
- RGS17 (regulator of G-protein signaling 17)
- SBK3 (SH3 domain binding kinase family member 3)
- NDUFS4 (NADH:ubiquinone oxidoreductase subunit S4)
- FAM114A2 (family with sequence similarity 114 member A2)
- PUS1 (pseudouridylate synthase 1)
- TMTC1 (transmembrane and tetratricopeptide repeat containing 1)
- SMAD7 (SMAD family member 7)
- RORA (RAR related orphan receptor A)
- SOS2 (SOS Ras/Rho guanine nucleotide exchange factor 2)
- KLF12 (Kruppel-like factor 12)
- LYPD1 (LY6/PLAUR domain containing 1)
- CCNL1 (cyclin L1)
- APPL1 (adaptor protein, phosphotyrosine interacting with PH domain and leucine zipper 1)
- PRICKLE2 (prickle planar cell polarity protein 2)
- RPP14 (ribonuclease P/MRP subunit p14)
- MAP1LC3B (microtubule associated protein 1 light chain 3 beta)
- SETD7 (SET domain containing lysine methyltransferase 7)
- PHF6 (PHD finger protein 6)
- STK17A (serine/threonine kinase 17a)
- PTPRA (protein tyrosine phosphatase, receptor type A)
- TMEM169 (transmembrane protein 169)
- DAB2IP (DAB2 interacting protein)
- PNAT10 (N-acetyltransferase, pineal gland isozyme NAT-10)
- POLL (DNA polymerase lambda)
- PCMTD2 (protein-L-isoaspartate (D-aspartate) O-methyltransferase domain containing 2)
- BTF3L4 (basic transcription factor 3 like 4)
- UBXN4 (UBX domain protein 4)
- MTUS1 (microtubule associated tumor suppressor 1)
- NFE2L1 (nuclear factor, erythroid 2 like 1)
- PRELID3B (PRELI domain containing 3B)
- GRIA2 (glutamate ionotropic receptor AMPA type subunit 2)
- ARID1B (AT-rich interaction domain 1B)
- AJAP1 (adherens junctions associated protein 1)
- PRPF18 (pre-mRNA processing factor 18)
- RNFT2 (ring finger protein, transmembrane 2)
- PHF21A (PHD finger protein 21A)
- ANKFY1 (ankyrin repeat and FYVE domain containing 1)
- SLC25A29 (solute carrier family 25 member 29)
- USP15 (ubiquitin specific peptidase 15)
- SLC6A11 (solute carrier family 6 member 11)
- INO80 (INO80 complex subunit)
- KCTD8 (potassium channel tetramerization domain containing 8)
- LOC421108 (chloride channel protein D-like)
- KCTD2 (potassium channel tetramerization domain containing 2)
- GUCY1A2 (guanylate cyclase 1 soluble subunit alpha 2)
- RAB32 (RAB32, member RAS oncogene family)
- SMAD7B (SMAD family member 7B)
- SCRG1 (stimulator of chondrogenesis 1)
- INO80D (INO80 complex subunit D)
- LUC7L2 (LUC7 like 2, pre-mRNA splicing factor)
- ZNF518A (zinc finger protein 518A)
- PTBP1 (polypyrimidine tract binding protein 1)
- LRP4 (LDL receptor related protein 4)
- USP1 (ubiquitin specific peptidase 1)
- FAM46D (family with sequence similarity 46 member D)
- PGAP1 (post-GPI attachment to proteins 1)
- SLF2 (SMC5-SMC6 complex localization factor 2)
- SMIM20 (small integral membrane protein 20)
- TNFRSF13B (TNF receptor superfamily member 13B)
- PLCL2 (phospholipase C like 2)
- NUFIP1 (NUFIP1, FMR1 interacting protein 1)
- SEC31B (SEC31 homolog B, COPII coat complex component)
- FAM81A (family with sequence similarity 81 member A)
- CSNK1G1 (casein kinase 1 gamma 1)
- CAPZA2 (capping actin protein of muscle Z-line alpha subunit 2)
- DDI2 (DNA damage inducible 1 homolog 2)
- DCAF7 (DDB1 and CUL4 associated factor 7)
- LOC423229 (cytosolic phospholipase A2 epsilon-like)
- EPS15 (epidermal growth factor receptor pathway substrate 15)
- STAU2 (staufen double-stranded RNA binding protein 2)
- ZSWIM6 (zinc finger SWIM-type containing 6)
- SPATA22 (spermatogenesis associated 22)
- SKA3 (spindle and kinetochore associated complex subunit 3)

Predicted targets, score 90 to 100 (27):
SRGAP1, STK39, AFF4, PDXK, MIB1, ATRN, RGL1, GPC5, SNAP47, XKR6, ELMO1, MYOCD, TIGAR, MAPRE2, REEP3, NELFA, SLC35F2, USP41, LIN7A, GPA33, CBLL1, API5, ELAVL2, GLIS3, FLNB,
NUP54, ZBTB20

Transcript models since retired from RefSeq, score 80 or more (66):
XM_015286702, XM_015288782, XM_015282589, XM_015299167, XM_015296408, XM_015293331, XM_015279848, XM_015288780, XM_015286699, XM_015291362, XM_015287980, XM_004948229, XM_015291005, XM_015287271, XM_015289171, XM_015289920, XM_015295172, XM_004942211, XM_015287276, XM_015288456, XM_421038, XM_004941428, XM_015288775, XM_015282590, XM_015287281,
XM_015280736, XM_015287280, XM_015297071, XM_015295171, XM_004948463, XM_015293332, XM_015288827, XM_004948161, XM_015288776, XM_015278857, XM_416117, XM_004942686, XM_015294063, XM_015286742, XM_015298533, XM_015286703, XM_015281804, XM_015283352, XM_416018, XM_015290033, XM_015288706, XM_015295173, XM_015278856, XM_015278850, XM_015274645,
XM_015287278, XM_015294143, XM_015284251, XM_015294872, XM_015288777, XM_015289919, XM_015278887, XM_015278922, XM_417344, XM_015302604, XM_015294250, XM_015295168, XM_413799, XM_015287275, XM_015278889, XM_015278888
